Organism: Homo sapiens
Source: ChEA3 tissue library, prostate
Content: genes co-expressed with the factor in samples of this tissue

Co-expressed genes (300):
CDC27P1, H2BC7, TRBV10-3, MUC7, REXO1L2P, TRBVA, SNRPD1, FOSL1, OXTR, CA5BP1, H2BC18, TRBV5-7, FOXA2, GORASP2, H2BC21, TRBV2, PRR20C, CTD-2557P19.4, DSTNP1, ZNF280C, ZFP91-CNTF, TRBV24-1, TRBJ1-2, WDCP, GNAI2P2,
CABLES2, RP11-794P6.2, SLC4A1AP, SCGB3A2, TRBV10-1, TRBV8-2, ZNF35, H2BC12, SRGN, REXO1L6P, ZNF398, AC243587.1, HMGN2P5, C18ORF21, H2BC3, RP11-342M3.2, DUX4L25, SUN5, PROSER1, H2AC12, DCAF13, ABHD5, ATP5PF, GBX2, NDST2,
DDRGK1, DUX4L33, RAD18, BRMS1, SAR1A, POM121, IGF2BP2, CCT4, NTSR1, DUSP29, PHACTR3, ZNF71, FGF1, SPATA31E2P, RAB8A, TRBV12-4, ZNF746, BORCS8-MEF2B, ERCC6, GIGYF2, SKP2, TASOR, CTD-2651C21.3, NAE1, ELOC,
CYP11B2, MROH4P, GARIN3, TRBJ1-1, SAP130, NCAPH, CHST10, SAMD12, GPATCH4, MSL3B, GNAZ, FUT8, NF2, H2AC16, ZFHX4, TGFB1, CIT, EIF3CL, LSM1, ABI3BP, KIAA0586, DUX4L26, FAM86DP, BUB1, PRR20A,
PRR20B, PRR20D, PRR20E, H2BC4, NUP214, POLR1A, ECD, ICMT, AC008522.1, CYP11B1, ZNF639, DUX4L19, TBC1D31, SART1, DUSP8P5, MROH3P, GATAD2A, SAGE4P, ANKRD17, EIF1AD, OTOG, RPP40, TRMT5, POLM, INSYN2B,
POLR1C, POLA2, USH2A, PIEZO1P2, KIAA1549L, PSMF1, ZWINT, RP11-216M21.4, RP11-25D10.2, PLAGL2, GRM5, CORO1C, CCDC12, PCSK1N, ZNF16, AADACL2, AP5S1, MTND5P17, GPHN, ZNF616, FAM170B, TMEM69, SLC9C2, CD68, VEPH1,
H2BC14, R3HDM1, RPUSD3, PRR11, SLC9A3P3, CTSLP4, INHBB, MYH15, H2AX, CLSPN, DNAJC11, TEX28, SCFD2, ZNF17, KRT77, DPF3, NOL7, GPX8, ARHGAP31, ZNF322P1, RP11-567B20.2, PAX6, ARIH2, RBSN, ADRA1D,
H2BC12L, RNF181, NRSN2, TRIM58, ROCK1P1, ALG3, RP11-216M21.9, IER5L, DRAP1, FANCM, CKAP4, H2BC13, INTS13, MAPK1IP1L, XRCC2, ZSWIM1, RP11-574M7.1, H2BC26, SPO11, FIGN, NOL9, TRBV5-6, BNIP3P4, ZNF79, H2BC9,
RGS6, MT-ND2, ZFYVE26, UTP3, FBN2, NSF, SPPL2C, FOXD4L5, H2AC17, PPP1R10, TOMM70, TOP1MT, ATF5, SLC25A19, HTR4, ZNF628, TOPAZ1, PRR30, PRRC2C, RBM28, RP11-486O13.5, ZNF142, AC027612.6, ASXL2, FBXO5,
MBL2, ABCA13, MID2, GOLGA8F, DDX10, MFRP, DOHH, ZNF441, BRCC3, NOG, CLOCK, LRRC8E, TBX1, MC2R, ABCG4, NPAT, SPC25, AC009299.4, BPIFB4, C9orf78, SEC14L1, SPATA31A3, NDUFA11, MRPS5, EIF5,
CSTF2T, H3C3, NONO, CT47A11, SND1, CHCHD4, ENPP7, MTERF3, RBM22, ZFAT, NIN, ADH5P3, CENPE, SEC24C, CDC27, KDELR2, MRPL43, OR10W1, SLC25A38P1, CENPL, KRI1, HAUS6P2, CRCP, OSBPL2, OIT3,
RP11-360D2.1, SRGAP1, LLPH, TRIM40, DUSP13B, FKBP4P8, TBC1D25, POM121C, TBC1D28, DRGX, KXD1, PTPN2, INTS8, SLC38A12, ASAP1, NDUFS8, NLRP13, RNF4, UIMC1, TANGO2, RAB7A, RP11-432M8.5, UPF3B, MYD88, ADGRL3

Transcription factor: ZSCAN22 (zinc finger and SCAN domain containing 22)
